Phenotype: stress resistance: decreased (acetic acid)
Species: Saccharomyces cerevisiae S288C
Database: Saccharomyces Genome Database phenotype annotations
Parent terms: is a stress resistance: decreased

Genes whose perturbation gives this phenotype (5):
- PEP4 (proteinase A): null, classical genetics, decreased acetic acid stress resistance of the aging null mutant is increased by levan treatment inc PMID:38574907
- HAA1 (Haa1p): null, classical genetics, 2-to 3-fold increase in time required for six divisions in MM4 medium supplemented with acetic acid, PMID:39065219
- SOD2 (superoxide dismutase SOD2): null, classical genetics, decreased acetic acid stress resistance of the aging null mutant is increased by levan treatment inc PMID:38574907
- RAS2 (Ras family GTPase RAS2): activation, classical genetics, 2-to 3-fold increase in time required for six divisions in MM4 medium supplemented with acetic acid, PMID:39065219
- PDE2 (3',5'-cyclic-nucleotide phosphodiesterase PDE2): null, classical genetics, 2-to 3-fold increase in time required for six divisions in MM4 medium supplemented with acetic acid, PMID:39065219
